Organism: Escherichia coli K-12
Source: Gene Ontology annotations
Aspect: molecular function
Evidence codes: IBA biological aspect of ancestor; IDA direct assay; IEA electronic annotation; IMP mutant phenotype

Genes annotated directly (1):
- murG (N-acetylglucosaminyl transferase): enables, IDA PMID:1649817; IMP PMID:1649817; IEA; IBA

GO term: undecaprenyldiphospho-muramoylpentapeptide beta-N-acetylglucosaminyltransferase activity
Catalysis of the reaction: Mur2Ac(oyl-L-Ala-gamma-D-Glu-L-Lys-D-Ala-D-Ala)-di-trans,octa-cis-undecaprenyl diphosphate + UDP-N-acetyl-alpha-D-glucosamine = beta-D-GlcNAc-(1->4)-Mur2Ac(oyl-L-Ala-gamm-D-Glu-L-Lys-D-Ala-D-Ala)-di-trans,octa-cis-undecaprenyl diphosphate + H+ + UDP.
Identifier: GO:0050511
Synonyms: undecaprenyldiphospho-muramoylpentapeptide b-N-acetylglucosaminyltransferase activity
Parent terms: is a acetylglucosaminyltransferase activity
